chromatin organization
Danio rerio, ZFIN single-gene phenotypes, by affected structure or process

The assembly or remodeling of chromatin composed of DNA complexed with histones, other associated proteins, and sometimes RNA.

Identifier: GO:0006325
Synonyms: chromatin organisation; establishment of chromatin architecture; establishment or maintenance of chromatin architecture
Parent terms: is a cellular component organization
Child terms with annotated genes: chromatin remodeling (6); nucleolar chromatin organization (1)
Aspect: biological process

Genes whose perturbation gives this phenotype (6):
- cxxc1b (CXXC finger protein 1b): (process quality) TU + MO1-cxxc1b ZDB-PUB-180531-7
- kmt2a (lysine methyltransferase 2A): (process quality) TU + MO1-kmt2a ZDB-PUB-180531-7
- nanog (nanog homeobox): (process quality) TU + MO1-nanog ZDB-PUB-180531-7
- pou5f3 (POU domain, class 5, transcription factor 3): (process quality) TU + MO1-pou5f3 ZDB-PUB-180531-7
- satb2 (SATB homeobox 2): (decreased process quality) satb2<svn1/svn1> ZDB-PUB-211022-41
- smarca4a (SWI/SNF related BAF chromatin remodeling complex subunit ATPase 4a): (process quality) TU + MO1-smarca4a ZDB-PUB-180531-7

Further genes annotated to more specific terms (5):
- ddx11 (DEAD/H-box helicase 11)
- rnf4 (ring finger protein 4)
- znf644a (zinc finger protein 644a)
- znf644b (zinc finger protein 644b)
- sox19b (SRY-box transcription factor 19b)
